Disease: oculoectodermal syndrome
Species: Mus musculus
Database: Alliance of Genome Resources disease annotations
Description: An ectodermal dysplasia characterized by epibulbar dermoids and aplasia cutis congenita that has material basis in somatic mosaic mutation in the KRAS gene on chromosome 12p12.1.
Identifier: DOID:0111705
Synonyms: aplasia cutis congenita-epibulbar dermoids syndrome; Aplasia Cutis Congenita with Epibulbar Dermoids; oculoectodermal syndrome, somatic; OES; Toriello-Lacassie-Droste syndrome
Parent terms: is a ectodermal dysplasia; is a dermoid cyst
Evidence codes: IEA electronic annotation

Associated genes (1):
- Kras (Kras proto-oncogene, GTPase): implicated via orthology, IEA based on KRAS (Hsa)
